Set: epileptiform eeg discharges
Species: Homo sapiens
Database: Harmonizome dataset HPO Gene-Disease Associations
Description: Electroencephalographic patterns that resemble epileptogenic abnormalities. (Human Phenotype Ontology, HP_0011182)
Link: http://compbio.charite.de/hpoweb/showterm?id=HP:0011182
Set type: phenotype
Association: gene-phenotype associations by mapping disease genes to disease phenotypes
Measurement: association by data aggregation

Genes (32):
ABCC8, ALG3, ARFGEF2, ARX, ASNS, CDKL5, DOCK7, DOLK, ERMARD, GCK, GLYCTK, GNAO1, GRIN2A, HCFC1, IER3IP1, INS, KCNJ11, KCNMA1, MED17, NEXMIF, NF1, PHGDH, PIGA, PLCB1, ROGDI,
SETBP1, SLC35A2, SPTAN1, ST3GAL3, STXBP1, TUBB2A, UPB1
